Organism: Mus musculus
Source: miEAA, NPInter mature

microRNAs (7):
mmu-miR-1896, mmu-miR-1955-5p, mmu-miR-1933-3p, mmu-miR-128-3p, mmu-miR-455-3p, mmu-miR-666-3p, mmu-miR-125a-3p

microRNA set: Slc7a5
